Transcription factor: TIGD2 (tigger transposable element derived 2)
Species: Homo sapiens
Database: ChEA3 tissue library, pancreas
Content: genes co-expressed with the factor in samples of this tissue

Co-expressed genes (300):
PLRG1, MFAP3, PLAA, DHX15, KLHL12, SMG8, IFT70A, PRRC1, SPIN1, POLR2B, CLTC, KAT14, SPTLC1, SLC25A24, DDX1, ERLIN2, API5, SGPP1, CANX, ZMPSTE24, TRUB1, PIK3R4, TMED7, COPG2, EPRS1,
NUDT12, XRCC6, LDAH, OSBP, SLC30A6, TM9SF3, ACTR8, ZNF770, SEC23B, POT1, RAP1GDS1, COPB2, CDC42, YME1L1, TRAM1, KLHL9, OXCT1, TMTC3, TRIM37, SLC39A6, SELENOI, G3BP2, SRP54, SLC31A1, TMX2P1,
SLC39A9, PI4K2B, MTMR6, STARD7, COPB1, GOLPH3, OR2C3, TAF13, SLC9A6, IFT70B, ASB7, HADHA, DCLRE1A, XRCC5, CCDC47, RANBP6, CUL3, MARCHF7, RP1-95L4.4, TVP23C-CDRT4, ANKRD18EP, TM9SF2, GPD2, NDFIP2, IPO5,
BBS10, HSD17B4, RTCB, SETD7, G3BP1, GSR, FAM20B, CMTR2, CHUK, SLC25A46, STT3A, ATP6V1A, FBXO28, BTRC, CUL2, GPR180, LMBRD2, SOCS5, GFM1, RIMOC1, ZNF354C, CSDE1, NSF, CTC-429P9.4, BBS7,
ATRN, CPNE3, PRELID3B, ARFIP1, MMUT, AP1AR, MMGT1, YTHDF3, MIER3, FAM8A1, EXOC5, FKTN, SRP72, POLR3B, UBE4A, CSTF2T, FBXO34, MAPK1, ITCH, ZBTB6, RAD23B, EFL1, GPR107, USO1, TMBIM6,
ZFP91, RBM12, FASTKD5, BIVM-ERCC5, RDH11, RPRD1A, UBE3C, WASHC5, EIF2A, SC5D, ZFYVE9, ELMOD2, TOMM70, RTL6, SEPTIN2, TMED10, NAA35, CLDN12, NCKAP1, ABCE1, STT3B, TWF1, NRAS, ABCD3, CPD,
ATP2C1, MAPRE1, EXT2, DNAJC14, MAGT1, DHX9, CMTM6, RPN2, RP11-27I1.4, AP5M1, YRDC, CAB39L, SLC30A9, ZMYND11, MANEA, TSLIG3A, MTNAP1, DHX40, FEM1B, NMD3, TSN, NAA30, PLEKHB2, CAND1, EXD2,
NECTIN3, KIF3B, DCTN4, EXOC4, ARMCX5, CLCN3, UHMK1, MEI4, ATAD1, NUP133, EIF4B, TEX2, UBR7, INTS14, ARFGEF2, RAB14, ALDH9A1, ANKEF1, LNPK, EDEM1, SLC39A7, SMIM13, KLHL2, RP11-468E2.1, SGPL1,
ZNF180, ATXN10, TMED2, ENPP4, ECPAS, TNFRSF21, ATF6, PIGN, THAP9, B3GNT2, PDCL, ZNF658B, BAG5, COG2, HNRNPC, RP11-111K18.1, RP5-1028K7.3, BTBD10, UFL1, BBS12, POGK, RP11-463D19.2, TRAPPC8, GLRB, ASNSD1,
PTBP3, RPL4, LYSMD3, TRAPPC11, SPCS3, TYW2, RB1, FZD6, RCBTB1, SOCS6, PEX19, RPL7A, PRPF4, ETAA1, KLHDC10, SLC10A7, SYPL1, GRSF1, ZNF45, POLR2M, PTPN11, SCRN1, EXOC2, TTI1, PDIA6,
GTF3C4, TOM1L1, SUCO, AAGAB, COPS2, DLD, ADAM9, TMEM167A, FBXL5, WDR82, PPP1R8, ATP10D, RNF6, BZW1, EXOC6, GABPA, SGMS2, COPA, TMX1, NUS1, GPHN, COG5, PM20D2, ZNF627, ANKMY2,
NR3C1, EIF3L, SLC39A8, TXNDC5, PPP1CB, FAR1, ICMT, GOLT1B, PCDHAC2, PLS1, CYP7B1, WDR36, TM7SF3, ATP7A, TMEM87B, JOSD1, FASTKD2, TCTN3, HMGCS1, FBXO3, MKRN2, LNP1, CLINT1, SPTY2D1, PPP1R15B
